Decreased Secondary Ovarian Follicle Number MP:0031381
Mus musculus, Enrichr library MGI Mammalian Phenotype Level 4 2024

Set type: genes associated with a phenotype
Resource: http://www.informatics.jax.org/

Genes (24):
Ahr, Bmi1, Cpeb3, Crybb2, Gmnc, Hmmr, Hsf2bp, Inhba, Kit, Lep, Atr, Nlrp2, Npc1, Nsmf, Ntrk2, Prop1, Rec114, Smad3, Sycp2l, Taf4b, Tbpl2, Tmco1, Tnfaip3, Vrk1
